ZNF107 (zinc finger protein 107)
Homo sapiens, ChEA3 tissue library, other lower GI

Content: genes co-expressed with the factor in samples of this tissue

Co-expressed genes (300):
TAS2R20, ALG10B, AACSP1, CBR4, MTX3, EFCAB7, CEP85L, TIGD7, RBAK, ZDHHC17, G2E3, INTS2, BCLAF1, CCNJ, SOCS4, ZNF680, ZNF441, TAS2R14, SMC6, ZFYVE16, ZNF354C, PDE6C, PTAR1, ZBTB33, TRIM33,
TRNT1, SFPQ, SYNCRIP, IFT80, GNPDA2, DCAF17, UBA6, RBM26, MYSM1, ZNF736, SMARCAD1, ZNF117, TIA1, FAM13B, HAUS6, CHML, ERI1, FAM76B, POLI, ZNF443, DDX6, RPE, CHIC1, ZNF37BP, MBTD1,
ZBTB26, TMEM106B, DNAJB14, GEN1, GTF2A1, SLC25A36, ZNF780B, FBXO11, GABPA, GPR180, TASOR, NUFIP2, TRIM23, PAN3, TRAPPC6B, XPO1, GXYLT1, BMI1, RNF138, SNX14, DPY19L2P1, ZNF721, RANBP6, THOC1, ZNF17,
TRAPPC13, CPSF6, SLC25A40, ZNF770, CTD-2623N2.3, ZNF92, ATG4C, POT1, ZNF510, OXR1, AC007000.10, CARF, ZBTB1, PURB, YTHDC2, ZBTB41, ALG6, RP11-526D8.11, TMEM123, SUV39H2, STAM2, MARCHF7, FMR1, HNRNPU, APPL1,
FGFR1OP2, NFYB, SRSF10, PRKD3, MANEA, CBFB, ELMOD2, TTC14, DHX36, TRUB1, CASD1, ERGIC2, CGGBP1, AEBP2, LARP4, NEDD1, ETAA1, ZNF300, HECTD2, MAP3K2, RP13-210D15.8, ATF2, ZNF624, PHF6, MIER1,
CHORDC1, BNIP3P26, GTF2H2C_2, RP11-474D14.2, ZBTB6, ZNF709, ZNF25, PCMTD1, CATSPERE, SPCS3, CMTM6, CRYZP1, CLK4, KATNAL1, ZBED8, CDH12P2, ZNF654, AC008914.1, ZBTB11, KANSL1L, WDR35, LTN1, ANGEL2, EPM2AIP1, WDR36,
RCHY1, RB1, PCDHB12, ZNF326, TAF1A, G3BP1, MAP4K3, MSL2, DCUN1D1, CARNMT1, RP3-382I10.7, LRRC70, RPRD1A, TRMT13, UBA5, ASB4, ZMYM1, ZNF84, RFX3, LRRC40, TMED8, ZFP28, FAR1, ZRANB2, PPP2R5E,
MIS12, KLHL7, KLHL28, RP11-192M23.1, RP11-586E1.1, CCNC, ZNF572, GOLT1B, SCAF11, ZNF655, PAPOLA, PABPC4L, BBS10, TOP2B, DCUN1D4, IPO11, ZNF24, MFAP3, ZBTB44, SIRT1, TUBE1, CCDC82, ZNF33A, RP11-64D22.1, TMEM167A,
CNOT6, AGPS, LYSMD3, ABCA11P, CTC-493P15.2, ZNF146, QKI, ZNF248, BNIP2, UBE2Q2, WDR5B, SMARCA5, NXT2, ATRX, CCDC14, TLCD4-RWDD3, LONRF1, NUP58, IGIP, ZNF181, RCOR3, SMIM13, MINDY3, AGL, E2F5,
KRABD5, ZFP69, N4BP2L2, DMTF1, ZMYM2, BNIP3P17, PRPF40A, AKAP11, MAP4K5, C18orf54, RNF146, RP11-210N13.1, MIB1, OSBPL8, CALM2P2, PFN1P2, JMY, DGKH, ZNF182, TENT2, ZNF670, IPO7, GLYAT, SMAD4, RP3-468K18.6,
SLC35A5, MICU2, MFN1, MOB1B, GPR85, PTPN4, EIF4E, PCNX4, CMTR2, GOLGA8J, DZIP3, FBXO3, B3GALNT1, PARPBP, EED, RC3H1, SLC22A16, CCNT1, TMEM168, SAMD3, ZFP1, ZNF260, ZNF41, FAM199X, PDIK1L,
TLK1, UHMK1, PPM1L, ZNF184, TRIM60P18, RP11-219A15.1, RP11-678L1.1, CTC-412M14.5, RUFY2, ZNF781, IMPACT, VPS54, RMP64, SENP6, UBA3, ZFP2, NHLRC2, ZBED5, RP11-613F22.6, DSCC1, PRMT3, GPBP1, ORC2, FKTN, APLF
